KMT2D
Homo sapiens, Harmonizome dataset Pathway Commons Protein-Protein Interactions

lysine (K)-specific methyltransferase 2D. The protein encoded by this gene is a histone methyltransferase that methylates the Lys-4 position of histone H3. The encoded protein is part of a large protein complex called ASCOM, which has been shown to be a transcriptional regulator of the beta-globin and estrogen receptor genes. Mutations in this gene have been shown to be a cause of Kabuki syndrome. [provided by RefSeq, Oct 2010] (NCBI Entrez Gene Database, 8085)

Link: http://www.ncbi.nlm.nih.gov/gene/8085
Set type: interacting protein
Association: protein-protein associations from low-throughput or high-throughput protein-protein interaction data
Measurement: association by data aggregation

Genes (590):
ABCF1, ABCF3, ACIN1, ACTB, ACTL6A, ACTR1A, ACTR2, ADNP, AFG2A, AFG2B, AHNAK, ANAPC1, ANLN, ANXA7, AP1B1, AP3B1, APBB1IP, API5, AQR, AR, ARAP1, ARCN1, ARF4, ARF5, ARFGEF2,
ARHGEF1, ARHGEF2, ARID1A, ASH2L, ASXL1, ATM, ATR, ATRX, AURKA, AURKB, BABAM1, BAZ1A, BCAS2, BCL7C, BCLAF1, BLM, BRD8, BRIX1, BTAF1, BUB1, BUB1B, BUB3, BZW1, BZW2, CAND1,
CAPG, CAPZA1, CCNB1, CCNT1, CCT2, CCT3, CCT4, CCT5, CCT6A, CCT7, CCT8, CDC16, CDC23, CDC27, CDC5L, CDC73, CDK1, CDK12, CDK2, CDK3, CDK9, CDKN2AIP, CHD1L, CHD3, CHD4,
CHD7, CHD8, CHEK1, CHERP, CKAP5, CLP1, CNOT1, COPA, COPB1, COPB2, COPG1, COPG2, COPS3, COPS5, COPS6, CPNE3, CPSF1, CPSF2, CPSF3, CPSF4, CPSF7, CSE1L, CSK, CSTF3, CTNNA1,
CTNNB1, CTTN, CUL1, CXXC1, DCTN1, DCTN2, DDX1, DDX17, DDX19A, DDX19B, DDX21, DDX23, DDX39A, DDX39B, DDX3X, DDX41, DDX42, DDX46, DDX5, DEPDC7, DHX15, DHX8, DHX9, DIAPH1, DIAPH3,
DIDO1, DMAP1, DNAJA1, DNAJC13, DNM1L, DNM2, DOCK1, DOCK2, DPF2, DPY30, DRG1, DSP, DYNC1H1, DYNC1LI2, E2F2, E2F3, E2F5, E2F6, EBNA1BP2, EEF1A1, EEFSEC, EFTUD2, EHD1, EHD4, EIF2S1,
EIF2S2, EIF2S3, EIF3E, EIF3G, EIF3H, EIF3I, EIF3L, EIF4A1, EIF4A3, EIF4G2, EIF5B, ELAVL1, ENAH, EPPK1, EPS8L2, ERG, ESR1, ETF1, ETV6, EXOC1, EXOC2, EXOC3, EXOC4, EXOC5, EXOC7,
EXOSC10, EXOSC6, FANCI, FASN, FEN1, FERMT1, FHOD1, FIP1L1, FOXA1, FUBP1, FUS, FYTTD1, G3BP2, GATAD2A, GATAD2B, GCN1, GEMIN4, GNA14, GSDME, GSPT1, GTF2I, GTF3C1, GTF3C2, GTF3C3, GTF3C4,
GTPBP4, GULP1, H2AB1, H2AC14, H2AC19, H2AC20, H2AC4, H2AC6, H2AC7, H2AX, H2AZ1, H2BC1, H2BC11, H2BC12, H2BC12L, H2BC13, H2BC14, H2BC15, H2BC17, H2BC21, H2BC26, H2BC3, H2BC5, H2BC7, H2BC9,
H3-3A, H3-4, H3C15, H3C2, H4C6, HBS1L, HCFC1, HDAC1, HDAC2, HDLBP, HELLS, HIP1R, HIRA, HLTF, HNRNPA0, HNRNPA1, HNRNPA2B1, HNRNPA3, HNRNPAB, HNRNPC, HNRNPD, HNRNPF, HNRNPH1, HNRNPK, HNRNPM,
HNRNPR, HNRNPU, HSP90AA1, HSP90AB1, HSP90B1, HSPA12A, HSPA5, HSPA8, HSPB1, HSPD1, HTATSF1, IK, ILF2, ILF3, ILK, INTS1, INTS12, INTS13, INTS3, IPO5, IPO9, IQGAP1, KAT8, KDM1A, KDM4B,
KDM6A, KHDRBS1, KIF11, KIF21A, KIF27, KIF2C, KIF4A, KIFBP, KMT2A, KMT2C, KPNA1, KPNA2, KPNB1, KTI12, LDLRAP1, LIMS1, LMNA, LRRC40, LRRC47, LRWD1, LUC7L2, MAD1L1, MAGED2, MAP2K2, MAP2K3,
MAP2K7, MATR3, MAX, MBD3, MDN1, MED4, MEF2D, MEN1, METTL13, MLH1, MLKL, MORF4L1, MORF4L2, MRE11, MSH2, MSH6, MTA2, MVP, MYH9, MYO15B, NACC1, NBN, NCAPD2, NCAPG, NCAPH,
NCOA6, NCOR1, NCOR2, NDC80, NELFB, NELFCD, NFIC, NIBAN2, NIPBL, NOLC1, NONO, NR2C2, NR2F2, NR2F6, NRF1, NSF, NSUN5, NUCLEOLIN, NUDC, NUF2, NUP153, NUP155, NUP37, OLA1, ORC2,
ORC3, OXSR1, PABPC1, PABPN1, PAGR1, PAK1, PAK4, PARP4, PARVA, PARVB, PAXIP1, PBRM1, PCBP2, PCF11, PDCD6IP, PDLIM7, PELP1, PFKM, PFKP, PHGDH, PICALM, PIK3R4, PKN2, PKP3, PLEC,
PLK1, PLRG1, PNN, POGZ, POLD1, POLE, POLR1C, POLR2A, POLR2E, PPP1CA, PPP2R1A, PPP2R1B, PRKAG1, PRKDC, PRPF19, PRPF40A, PRPF6, PRPF8, PSMC1, PSMC2, PSMC3, PSMC4, PSMC5, PSMC6, PSMD1,
PSMD11, PSMD12, PSMD13, PSMD2, PSMD3, PTBP1, PUF60, PUM2, PURA, PWP1, PYGO2, RACGAP1, RAD18, RAD21, RAD50, RAE1, RALY, RANBP2, RANGAP1, RBBP5, RBBP7, RBM10, RBM14, RBM15, RBM17,
RBM39, RBM4, RBM45, RBMX, RCOR1, RFC2, RFC3, RFC4, RFC5, RIF1, RING1, RIOK1, RNF2, ROCK2, RPL12, RPL13, RPL19, RPL22, RPL23A, RPL3, RPL31, RPL36, RPL4, RPL7A, RPL8,
RPLP0, RPS14, RPS18, RPS19, RPS25, RPS3, RPS6KA4, RPS6KB2, RTCB, RUVBL1, RUVBL2, SART1, SCYL2, SEC23B, SEC31B, SEH1L, SENP3, SEPTIN7, SEPTIN9, SETD1A, SETX, SF3A1, SF3A3, SF3B1, SF3B2,
SF3B3, SF3B4, SFPQ, SHOC2, SHROOM3, SMAD1, SMAD9, SMARCA2, SMARCA5, SMARCAD1, SMARCB1, SMARCC1, SMARCC2, SMARCD1, SMARCE1, SMC1A, SMC2, SMC3, SMC4, SMCHD1, SMN2, SND1, SNRNP200, SNRNP40, SNRNP70,
SNRPB2, SNRPD3, SNUPN, SNW1, SPTAN1, SPTBN1, SQSTM1, SRP19, SRP54, SRP68, SRP72, SRRM1, SRRM2, SRSF1, SRSF11, SRSF2, SRSF3, SRSF5, SRSF6, SRSF7, STAG1, SUGT1, SUPV3L1, SYMPK, SYNCRIP,
TAF12, TAF9, TAOK1, TARDBP, TBL1XR1, TCP1, THOC1, THOC2, THRAP3, TIAL1, TLN1, TMPO, TOX4, TRAP1, TRIM28, TRIP12, TRIP13, TRUB1, TSG101, TTK, TUBA3E, TUBA4A, TUBB, TUBB1, TUBB3,
TUBB4B, TUBG1, TUBGCP2, TUBGCP3, TUFM, TWF1, U2AF1, U2AF2, U2SURP, UBA5, UBC, UBE2M, UBE2N, UBE2Q1, UBL4A, UCHL5, UNC45A, UPF1, UPF2, USP39, USP48, VASP, VIM, VPS33B, VRK1,
WAPL, WDR18, WDR33, WDR5, WDR5B, WDR82, WIZ, XPO6, XRCC6, XRN2, YBX3, YTHDC2, YY1, ZNF326, ZNF638
